Organism: Homo sapiens
Source: Harmonizome dataset GeneRIF Biological Term Annotations
Set type: biological term
Association: gene-biological term associations from literature-supported statements describing functions of genes
Measurement: association by literature curation

Genes (297):
ABCA4, ABL1, ABLIM3, ADCY5, ADIPOQ, ADM, ADRB2, AKAP13, ALK, AMH, ANO1, ANO2, APC, APOA1, AR, ARHGEF10, ARR3, ARRB2, ATP7A, ATXN1, ATXN2, ATXN3, AVP, AVPR1A, AVPR2,
B2M, BAX, BCL2, BCO2, BLM, BMP4, BRAF, BSCL2, C3, C9orf72, CABP1, CALCR, CASP6, CCL2, CCR7, CD200, CD209, CD300C, CD36, CD4, CDH1, CDH3, CDK5, CDK5R1, CDKN1A,
CDKN2A, CDX2, CERKL, CHMP1B, CHRM3, CHRNA4, CHRNB2, COL18A1, COL1A1, COL2A1, COL6A1, COL6A2, COL6A3, COMT, CRHR1, CRP, CSF2, CST3, CTSA, CX3CR1, CXCL8, CXCR4, CYLD, CYP19A1, CYP4V2,
DCC, DEFA1, DEFA3, DFNB55, DHX9, DKC1, DLG4, DMD, DNM1L, DRD1, DRD2, DSPP, DYSF, EGFR, EGR1, ELAVL4, ERG, ETV6, F11, F2, F3, F5, F8, FABP3, FAN1,
FBN1, FGF2, FGFR1, FLT1, FLT4, FN1, FPR1, FPR2, FSHR, G6PD, GADD45B, GDAP1, GJA1, GJA3, GKN1, GLI3, GLRB, GNAI1, GNB3, GOLGA3, GP1BA, GP9, GPI, GPR50, GRN,
GSTM1, GZMM, H19, HABP2, HBB, HDAC9, HEYL, HLA-DRB1, HNF4A, HNRNPK, HOXA11, HOXA13, HSD11B2, HTR2A, HTR3A, IGF2, IGFBP1, IGFBP3, IGFBP6, IKBKG, IL10, IL15, IL17A, IL18, IL18R1,
IL1B, IL1RN, IL2RA, IL4, INHBA, KCNQ1, KDM5B, KDR, KIF21A, KIF5B, KISS1, KLHL3, KMT2A, KPNA2, KPNB1, KRAS, LCT, LEP, LGALS1, LGALS13, LRPAP1, LRRK2, LTB4R, MAF, MAPK1,
MAPK3, MAPT, MASP1, MC4R, MCM2, MDM2, MET, MICA, MLC1, MLLT1, MMP12, MMP3, MMP8, MSH2, MSX1, MTHFR, MUC16, MYBPC3, MYO7A, NAA50, NAMPT, NEWENTRY, NF1, NFATC1, NFATC2,
NOD2, NOS3, NPM1, NRXN1, NSUN2, OPRD1, OPRM1, ORAI1, OTOF, OXTR, PALB2, PARK7, PARP1, PAX9, PCBP2, PDCD1, PDGFRA, PDIA2, PEG10, PGF, PINK1, PLAU, POU3F4, PPARD, PRAME,
PRCD, PRDX2, PRKAG2, PRKRA, PROS1, PROZ, PRPF3, PRTN3, PSEN1, PSEN2, PTEN, PTGDS, PTGER4, PTGIR, PTGS2, PTH, PTPN3, PTPRS, RARRES2, RBP4, REN, RFXAP, RGS7, RMI1, RPS26,
S100A16, S100B, SATB1, SERPINA1, SERPINB3, SH3KBP1, SHBG, SHOX, SLC10A1, SLC12A6, SLC17A1, SLC44A2, SLC46A1, SMAD3, SMAD4, SPARC, SPART, SPAST, SPINK7, SSTR1, STIM1, SYNJ1, TAC3, TBCB, TBXA2R,
TFPI, TIMP2, TJP1, TLR3, TLR4, TMPRSS2, TNC, TNF, TOP3A, TOR1A, TP53, TRPV6, TXNDC5, UTS2, VDR, VEGFA, VIPR1, VKORC1, VLDLR, VWF, WT1, ZNF674

Set: third
